Organism: Homo sapiens
Source: Gene Ontology annotations
Aspect: biological process
Evidence codes: IBA biological aspect of ancestor; IEA electronic annotation; IMP mutant phenotype; ISS sequence or structural similarity

Genes annotated directly (3):
- ACTN3 (actinin alpha 3): involved in, ISS; IEA
- KBTBD13 (kelch repeat and BTB domain containing 13): acts upstream of or within, IMP PMID:31671076 | involved in, IBA
- MYH7 (myosin heavy chain 7): involved in, IMP (occurs in soleus muscle) PMID:7883988

GO term: regulation of the force of skeletal muscle contraction
Any process that modulates the frequency, rate or extent of the force of skeletal muscle contraction. The force of skeletal muscle contraction is produced by acto-myosin interaction processes through the formation of cross bridges.
Identifier: GO:0014728
Parent terms: is a regulation of skeletal muscle contraction by chemo-mechanical energy conversion
